Organism: Xenopus tropicalis
Source: Gene Ontology annotations
Aspect: cellular component
Evidence codes: IBA biological aspect of ancestor; IEA electronic annotation; ISS sequence or structural similarity

Genes annotated directly (5):
- LOC100486474 (meckelin): part of, IEA
- tmem17b (transmembrane protein 17b): part of, ISS
- b9d1 (B9 protein domain 1): part of, ISS
- tmem67 (transmembrane protein 67): part of, IEA
- tmem17l (transmembrane protein 17 like): part of, ISS

Genes annotated directly: part of, IBA (5):
- b9d2 (B9 protein domain containing 2)
- mks1 (Meckel syndrome, type 1)
- tctn1 (tectonic family member 1)
- tctn2 (tectonic family member 2)
- tmem107 (transmembrane protein 107)

GO term: MKS complex
A protein complex that is located at the ciliary transition zone and consists of several proteins some of which are membrane bound. Acts as an organiser of transition zone inner structure, specifically the Y-shaped links, in conjunction with the NPHP complex. The MKS complex also acts as part of the selective barrier that prevents diffusion of proteins between the ciliary cytoplasm and cellular cytoplasm as well as between the ciliary membrane and plasma membrane.
Identifier: GO:0036038
Synonyms: MKS module
Parent terms: is a protein-containing complex; part of ciliary transition zone
